# GO0019835 cytolysis

Organism: Homo sapiens
Source: miEAA, miRWalk GO mature

microRNAs (13):
hsa-miR-186-5p, hsa-miR-1-3p, hsa-miR-30c-5p, hsa-miR-335-5p, hsa-miR-193b-3p, hsa-miR-520b-3p, hsa-miR-26b-5p, hsa-mir-186, hsa-miR-150-5p, hsa-miR-34a-5p, hsa-miR-181a-5p, hsa-miR-373-3p, hsa-miR-10a-5p
